Waardenburg syndrome type 4A
Xenopus tropicalis, Alliance of Genome Resources disease annotations

A Waardenburg syndrome characterized by pigmentary abnormalities of the hair, skin, and eyes, congenital sensorineural hearing loss, and Hirschsprung disease that has material basis in heterozygous or homozygous mutation in the EDNRB gene on chromosome 13q22.

Identifier: DOID:0110953
Synonyms: Waardenburg syndrome type IVA; WAARDENBURG SYNDROME WITH HIRSCHSPRUNG DISEASE, TYPE 4A; WS4A
Parent terms: is a Waardenburg Syndrome Type 4
Evidence codes: IEA electronic annotation

Associated genes (1):
- ednrb (endothelin receptor type B): implicated via orthology, IEA based on EDNRB (Hsa); IEA based on Ednrb (Mmu)
